Organism: Mus musculus
Source: singleCellBase
Tissue: Melanoma

Markers, PMID 31685822 (1):
- Mki67 (antigen identified by monoclonal antibody Ki 67)

Cell type: Proliferating cells, Melanoma
Subtypes: Proliferative cells
Papers: A novel Mouse model demonstrates that oncogenic melanocyte stem cells engender melanoma resembling Human disease
